GO term: negative regulation of cytoplasmic stress granule assembly
Species: Rattus norvegicus
Database: Gene Ontology annotations
Description: Any process that stops or decreases the rate, frequency or extent of cytoplasmic stress granule assembly, the aggregation, arrangement and bonding together of proteins and RNA molecules to form a cytoplasmic stress granule.
Identifier: GO:0062030
Parent terms: is a regulation of cytoplasmic stress granule assembly; is a negative regulation of organelle assembly
Regulates: negatively regulates cytoplasmic stress granule assembly
Aspect: biological process
Evidence codes: IEA electronic annotation; ISO sequence orthology; ISS sequence or structural similarity

Genes annotated directly (3):
- G3bp1 (G3BP stress granule assembly factor 1): involved in, IEA; ISO
- Styxl1 (serine/threonine/tyrosine interacting-like 1): involved in, ISO
- Usp10 (ubiquitin specific peptidase 10): involved in, ISS; ISO
